Organism: Homo sapiens
Source: ChEA3 tissue library, prostate
Content: genes co-expressed with the factor in samples of this tissue

Co-expressed genes (300):
GTF2A1, VKORC1L1, SLC25A40, ZNF138, DCP2, MIER3, KLHL28, KIAA1586, KLHL8, THAP5, KCTD20, DTWD2, PHTF2, CUL5, PURB, ZNF92, PANK3, ZDHHC20, CNOT7, ZNF595, CCDC117, SMAD5, GTPBP10, LRRC58, ANKRD18EP,
TSNAX, ACAP2, BBS10, DHX36, DCLRE1A, FAM8A1, CDK14, TRIM23, C5orf24, RMI1, MTFR1, ZNF107, GPAM, TMEM135, CTDSPL2, AGGF1, CCDC126, IFT56, LARP4, CFAP97, SUV39H2, JADE3, UBXN2B, CAAP1, TMED8,
HBS1L, RC3H2, MTX3, FBXO45, ZNF148, CCNT1, IPO8, FAM185A, ZNF510, GMPS, SCML2, MTPN, RCN2, FYTTD1, C6orf120, HAUS6, CAND1, CPSF2, CEP70, UBE3C, ZBTB6, POT1, DCUN1D1, UHMK1, FIGNL1,
DHFR, CREBL2, LMBRD2, TMEM97, MMUT, LNX2, FRG1JP, ZNF24, HLTF, MRS2, UBE3A, KBTBD6, ZBTB33, REEP3, MFN1, IREB2, ARHGAP19, ZNF678, KLHL9, BAG4, ZNF770, FAM199X, ZBTB41, ZNF800, NUDT21,
NUFIP2, SDE2, TRIM59, SLC35B4, SPTY2D1, CARNMT1, CNOT6, SUZ12, RSRC1, WASF3, ZNG1E, ZNF714, DBT, ZNF260, MATR3, PBK, ARB2A, RAD17, RIMOC1, SAXO6, EXOC5, DBR1, TRUB1, HMMR, CEP78,
BAG5, RHOT1, STRBP, CCSAP, CENPQ, CCNE2, FKTN, ADNP2, LYRM7, RAD1, CEP57L1, PTER, ATF1, ATL3, EID1, MBLAC2, RBM18, TOPORS, MED1, APPL1, FAM218A, MCUR1, TDG, SGPP1, TBL1XR1,
CDCA2, LEMD3, SENP2, CEP97, VPS37A, HOMER1, USP37, G2E3, NUP88, RPA3, LBR, PIK3CB, HSDL2, GTF2H3, SCML1, PARPBP, DDX6, RFC3, NAP1L1, HOOK1, PIK3R4, SMIM13, ARPP19, FRG1BP, BPNT2,
SMU1, PRKAA1, MMGT1, NEK2, ZNF658B, BLTP3B, KLHL23, HSDL1, HCFC2, RANBP6, ZFP1, CBX5, CBX3, ELAPOR2, FAM114A2, ARL6IP1, G3BP2, AIF1L, ELMOD2, DBF4, RFK, PMPCB, TIGD2, MAGEA1, ZNF420,
MIS12, SELENOI, EIF4B, SLC39A8, PHF20, SFXN1, SNRNP48, BRI3BP, NLGN1, SLF1, MFAP3, PIGX, STXBP5L, PPP3CA, MICU2, MTMR12, RDM1, BAZ1B, TMEM168, TSLIG3B, PTGFR, TBCEL, SSX2IP, MTMR6, RPAP3,
NUP160, KDM1B, PDK3, RP11-564D11.3, RP11-598P20.3, PPAT, AHCTF1, DLAT, CSNK1G3, PPP2R5C, TMEM209, RGS9BP, OSTCP1, GSC, STYX, TOPBP1, ARMC1, DLD, TBCCD1, SLC27A2, KBTBD7, TAF5, ZFYVE16, YTHDC2, PDHX,
CILK1, TMEM106C, FZD3, SMNDC1, SEC23IP, ESCO2, CSAG1, NDUFA5, YWHAE, DIS3L, CCNA2, AGPAT5, TRMT10A, KLHDC10, FBXO28, CAPRIN1, ZNF658, THAP10, PAGE1, TAFA4, GTF2E1, GCFC2, SVIP, ICE2, IPO11,
G3BP1, POMK, GMCL1, REST, OPA1, LYSMD3, PDS5B, XPOT, SRPK2, ZNF887P, RPL22L1, DSCC1, CDC73, UBE4A, ALDH6A1, TMPO, MRPS30, PIGW, SNAP29, CKAP2, PTCD2, AFG3L2, CCNG1, SLC30A9, KLHL11

Transcription factor: SP4 (Sp4 transcription factor)
